# OSR2 (odd-skipped related transciption factor 2)

Organism: Homo sapiens
Source: ChEA3 tissue library, endocrine glands
Content: genes co-expressed with the factor in samples of this tissue

Co-expressed genes (300):
RP11-972K6.1, RP11-272G22.2, MTCO2P15, RP11-409K15.1, TUBB7P, HMGN2P27, RP11-277B15.1, CDC20P1, RGPD4, ERP29P1, RP11-820K3.2, RP11-555K12.2, TUBBP10, DAZAP2P1, RP11-570P14.1, PTTG2, RPL29P33, RPS2P35, RPL21P28, KCTD21, RP11-211N8.3, RMI2, DEPDC5, CDK4P1, RPL21P131,
AC008264.4, RP11-196I18.3, SLC17A8, TIGD5, RPSAP17, PMS2P5, TRMT61B, RP11-509M23.1, RPL5P6, ZNF749, AC090804.1, CRYBB2, RPS2P52, CHCHD6, LRFN1, NSUN7, IMPG2, C2orf80, ONECUT1, RP4-673D20.3, EEF1A1P42, OTX1, CTD-2192J16.24, HNRNPCP4, CDC20,
HOXA7, YBEY, BSCL2, RP11-79P5.3, RP11-313P13.4, HSPE1P11, CNGA1, CCDC34, BLOC1S4, AKR1D1, CCDC28B, RPL36AP26, RPS7P15, CUL7, PATE4, GPR26, MRPL50P2, MIGA2, TST, CTD-2583A14.9, RP11-104D3.2, RP11-180P8.5, IFI35, COPS7A, RPL7AP31,
FNDC10, EEF1A1P38, TPSB2, MTCO3P21, RP11-864G5.1, CHCHD5, GLI4, SPDYA, DPF2, CTD-2369P2.12, RP11-477G18.1, THNSL1, HDHD3, PLA2G4D, RP11-326E7.1, RP11-393N4.2, NUDT15, GPRASP2, UPK3B, PFDN1, CFAP418, GAP43, FAM153A, RPL31P7, MAML3,
RPUSD2, RFC2, USP9YP4, OTUB2, ZC3H18, ACTR3C, HMGN2P4, GTSE1, INTS12, RPSAP69, ASPSCR1, CAVIN3, HMGN2, PEBP1P2, PDF, SPIN4, ZNF239, MPST, CPSF3, DDX56, PEX11B, PSMA7, APOH, TRIM6, MTHFS,
POLE3, RP11-166B2.1, SPMIP5, MRPS26, ST20-MTHFS, SYNGR1, EXOSC3P1, EEF1B2P3, PCDHA5, RPS2P4, COMMD7, TP53RK, AC009060.2, FOXD2, CDT1, ATG9A, RPS9P1, FAM234A, DDT, DNAH9, LYAR, RP11-6K23.1, AC079753.4, EXOSC3, GPT2,
AL022067.1, H2AZ1, FAU, RP1-182O16.1, RP11-597G23.1, CTNNBIP1, MSI1, NADK2, AC068044.1, ATG4B, VSIR, CLUL1, CCT7, TIRAP, BANP, SENP3-EIF4A1, DLAT, VSX1, ZNF326, TMEM132B, BCL7A, CLNK, NDUFA11, PORCN, APEX2,
WDR97, CHKB-CPT1B, PCDHA9, MRFAP1L1, RPS2P46, ARL5C, RPL24P2, RP11-16L9.1, TMEM126B, RP11-209M4.1, ZFAND4, SHARPIN, RP11-364L4.1, COMMD8, C8orf76, LIN37, RPSAP49, C1orf52, ZBTB45, RP11-44F14.1, RAD9B, HSPA9P1, CTD-2547L16.3, COX8A, HSP90AA2P,
RPS7P10, STX1B, WDR45, UBIAD1, SYT15, OPA3, UQCC3, PTTG1, NDUFS3, NDUFS8, ZNF19, SLCO1A2, MED18, DHRS12, LGSN, ARNT, FXN, AC098614.2, PLPP5, GOLPH3L, MIS18A, ZNF69, CTB-159G17.3, COA1, UQCR10,
DCTN3, SPSB4, ANKRD10, KBTBD8, ZNF816, LEAP2, PCBD2, DSTNP2, MTND2P12, DPM3, RP11-506B6.7, HYCC1, RP1-72A23.3, CHCHD2P11, RPS23P8, KLHL27, PPIAL4A, RP13-198D9.4, WDR12, RAB9A, TRPM6, CENPN, BUD23, RHOF, RIN1,
UFC1, FUT9, SLC22A20P, CFDP1, MICOS10, RP11-231P20.2, BANF1P3, FAR2P2, IFNLR1, RHOJ, RP11-253E3.1, SIVA1, PHF20, ITFG2, IL17RE, DPYSL5, KRT10, FAM153CP, TRHDE, SIKE1, GIMAP2, FCAR, BHMT2, PRAF2, BSND,
ROGDI, EIF2S2P4, TRIM65, MYL5, SVBP, UBE2E3, PRELID1, HIBCH, MKRN9P, CTRC, FMO3, TRIP10, ZNF43, DDTL, LRRC74BNL, ZKSCAN3, EIF2B3, RPL21P33, NPAP1P2, PSMC5, POLR2A, SH3BP2, DNAH2, TAS2R4, VPS54
